Cataract-microcornea syndrome ORPHA:1377
Homo sapiens, Enrichr library Orphanet Augmented 2021

Set type: genes associated with a disease
Resource: http://www.orphadata.org/

Genes (105):
OR7D4 LEFTY2 OR4D9 LACTBL1 OR2M7 CRYGA ZNF646P1 GPR50 OR10G3 OR9Q2 UTF1 ABCD1P5 AC114783 OR4M1 OR52A1 ACTRT2 TPRX2 MYCN OR10C1 OR6C75 CRYGFP CATSPER4 FGF4 TRIM64C OR10J3
CRYBA4 CRYGB SLC35G4 OTX2 OR2U1P OR2G2 TAFA4 ZNRF4 SYT6 GDF3 VSX2 KHDC3L OR4C5 OR2U2P MOS GUCA1A CACNG5 PRKACG LY6L RTL4 SERPINA13P CDX4 BSPH1 OR2J1 CABS1
FAM47B OR11G2 RAX OR14J1 BTBD17 GJA8 EPO C10orf120 OR7C2 LRIT1 WNT8A OR2Y1 OR10H4 DUX4L45 OR10A7 CST8 OR8H2 PSKH2 SLC22A7 TAAR5 CRYGC CLRN2 C16orf78 GALP TAAR8
TMEM202 POM121L3P PVALB TEKTL1 CXorf66 OR7G3 HES3 CRYAA OR1P1 MAF GLT6D1 CRYGEP KCNK18 FAM231C OR10H3 BSX CRYBB2 OR5AP2 CENPVL1 GET1P1 GJA10 CRYGD CRYBB1 OR4D11 DPPA5
CABP2 SOX3 SLC7A3 IFNA7 UCMA
